anterior midgut primordium
Drosophila melanogaster, FlyBase phenotype annotations (phenotypic class, or the anatomical structure affected)

The primordium that will develop into the anterior midgut of both larva and adult. This forms during stage 8 when anterior endoderm cells, which have invaginated at the anterior end of the ventral furrow, divide and undergo an epithelial-to-mesenchymal transition. During stage 9, its cells divide a second time. During stage 10, the primordium attaches to the internal end of the stomodeum and spreads posteriorly with the stomodeal invagination, splitting into two lobes extending on either side of the yolk sac. A separate group of cells fuse with this primordium during stage 11. These cells delaminate from the stomodeum, becoming mesenchymal and mingling with the existing cells of the primordium. Fate mapping suggests that these cells will form the anterior-most part of the midgut, including the gastric caeca (Technau and Campos-Ortega, 1985). Adult midgut progenitors separate from the primordium during late stage 11 and stage 12. The remaining cells reorganize to become epithelial plates which then begin to fuse with the posterior midgut primordium during stage 12, forming the fused midgut primordium.

Identifier: FBbt:00000444
Parent terms: is a embryonic/larval midgut primordium; is a anterior endoderm derivative; part of extended germ band embryo

Genes whose perturbation gives this phenotype (10):
- tor (torso): tor<11D> (maternal effect, heat sensitive) PMID:2492966
- LanB2 (Laminin B2): LanB2<knod> PMID:21387145
- twi (twist): twi<1> PMID:8306879; twi<RY50> PMID:8306879; twi<ey53> PMID:8306879
- mew (multiple edematous wings): mew<498> PMID:7750648; mew<M6> PMID:7750648
- fkh (fork head): fkh<6> PMID:28305483
- mys (myospheroid): mys<11> (maternal effect) PMID:15469969; mys<11> (germline clone) PMID:10529432
- if (inflated): if<A2> PMID:9539430; if<B2> PMID:9539430; if<13ts> PMID:9539430; 39 more
- hkb (huckebein): hkb<gurt> PMID:19463947
- sna (snail): sna<18> PMID:8306879; sna<6> PMID:8306879
- RhoGEF2 (Rho guanine nucleotide exchange factor 2): RhoGEF2<04291> (germline clone, maternal effect) PMID:9436986
